# hydrolase activity

Organism: Caenorhabditis elegans
Source: Gene Ontology annotations
Aspect: molecular function
Further genes annotated only to more specific terms: 1275
Evidence codes: IBA biological aspect of ancestor; IDA direct assay; IEA electronic annotation; NAS non-traceable author statement

Catalysis of the hydrolysis of various bonds, e.g. C-O, C-N, C-C, phosphoric anhydride bonds, etc.

Genes annotated directly (3):
- C01B10.9 (Bis(5'-adenosyl)-triphosphatase): enables, IBA; IEA
- figl-1 (AAA domain-containing protein;Fidgetin-like protein 1;Spastin/Vps4 C-terminal domain-containing protein): enables, IDA PMID:15581640
- vha-11 (V-type proton ATPase subunit C): enables, NAS PMID:10846178

Genes annotated directly: enables, IEA (270):
F25B3.4, vbh-1, F55F8.2, rnh-1.0, F36H12.10, asm-3, papl-1, Y105C5B.15, F10G8.1, D1054.1, lips-13, ddx-17, C09H5.7, C45B2.6, T23H2.3, rad-54.L, Y39B6A.30, T23G7.2, C04F12.8, lips-6, lips-1, C25E10.12, F54F12.1, asm-2, F59B2.3,
lips-9, ddx-27, ddx-19, rcq-5, pph-6, JC8.4, xpd-1, F42G8.8, tasp-1, R155.3, ath-1, Y71G12B.30, otub-1, C44E12.1, C06A1.3, C50F4.16, K07F5.8, ZK354.8, Y55F3BR.1, clp-7, ddx-23, drh-3, F32H5.1, ZK792.7, dhp-1,
let-355, dbr-1, csb-1, ythc-2, Y94H6A.5, ddx-52, F20H11.4, R08C7.8, Y54F10BM.13, cdc-48.2, ndx-1, ndx-2, cest-1.2, pph-7, C17H12.3, atgl-1, C24F3.2, upb-1, F47B3.7, F28C6.8, ZK354.9, ntp-1, ipla-4, ndx-4, ptpn-22,
T13H5.1, pes-9, ipla-3, C24H12.4, clp-2, F36H1.3, rnh-1.3, mrpl-46, H20J04.4, plc-2, F22D6.9, T07D4.2, josd-1, try-15, try-4, K09F6.3, F23B12.1, ZC477.2, lips-5, chd-1, Y71H2AM.11, C16A3.2, ZK484.7, C33H5.16, try-9,
C34D4.2, Y40H4A.2, H25K10.1, C23G10.1, gsp-2, Y113G7C.1, xpb-1, Y48G9A.9, F58G1.3, F20D6.6, Y80D3A.8, VW02B12L.2, hst-1, F26B1.5, pph-4.2, skih-2, ddx-10, fil-1, lys-10, nit-1, ndx-9, dcr-1, unc-33, F47B3.2, mig-23,
dhp-2, Y105C5B.3, ZK643.2, C27B7.6, C24H11.2, clp-9, M04G7.2, K07F5.6, dcap-2, pph-4.1, ltah-1.1, B0207.1, dog-1, mppe-1, asm-1, F33D11.10, cest-16, W03D8.2, ipla-5, F02E9.7, idi-1, lips-8, rad-54.B, F13D11.3, lips-2,
F47B3.6, W03F11.4, lips-12, Y39A3A.4, ZK856.5, plc-4, R08A2.2, cdd-1, Y71G12B.31, pef-1, tax-6, C08B6.14, B0524.2, gtnt-47, drh-1, gsp-1, lips-7, acsd-1, try-7, lips-10, gsp-4, pll-1, btf-1, R04B3.2, C25A6.1,
C10C5.3, C47A4.3, Y54G11A.3, gsp-3, hosl-1, F40E3.5, pqn-15, cdc-48.1, R13A5.11, smgl-2, C10C5.5, T22C1.8, try-6, clp-8, M05D6.3, Y54E2A.4, F35C11.2, lips-3, lips-11, ilys-5, cps-6, ddx-46, Y48G1C.5, rnh-1.1, rad-54.L2,
K07C11.7, pph-5, F40B5.2, pyr-1, sacy-1, pph-1, amdh-1, C55B7.3, ipla-7, try-3, lips-15, C41G11.1, C24H11.1, ndx-3, uda-1, ptp-8, Y69A2AR.19, C06A6.4, mre-11, cdd-2, lys-4, lips-17, spe-57, lys-6, mut-14,
F55F8.7, Y92H12BL.5, try-10, ipla-6, twnk-1, F40G12.10, C02B10.6, cpin-1, F25H5.7, T27A3.5, C46F11.4, F47B3.1, qns-1, let-92, T25B9.2, C33F10.8, pir-1, ZK938.1, ZK616.65, T16G12.7, B0511.6, fil-2, F52H3.6, try-1, ptp-4A2,
spe-54, F57B9.3, Y69E1A.4, F44B9.9, F21A3.11, cfim-1, chd-7, F26A3.4, hpo-7, F54E12.2, dcs-1, T28F4.3, T04F3.3, F49E11.7, mel-46, Y38F2AR.12, M05B5.1, C10C5.4, eif-4A3, clp-6

Genes annotated directly: enables, IBA (16):
afmd-1, C08E8.2, C25G4.2, C27A7.3, C37E2.10, C37E2.2, C37E2.3, ceeh-1, ceeh-2, cTel55X.1, enpp-1, F57C2.5, hint-1, M176.4, T12G3.4, Y39B6A.7

Genes annotated directly: enables, IEA; IBA (10):
- trcs-1 (Alpha/beta hydrolase fold-3 domain-containing protein)
- D1022.4 (Dienelactone hydrolase domain-containing protein)
- F16F9.4 (Alpha/beta hydrolase fold-3 domain-containing protein)
- T09B9.1 (Alpha/beta hydrolase fold-3 domain-containing protein)
- K02A2.1 (dienelactone hydrolase family protein)
- nceh-1 (Alpha/beta hydrolase fold-3 domain-containing protein)
- D1022.5 (Dienelactone hydrolase domain-containing protein)
- afmd-2 (Abhydrolase_3 domain-containing protein;Alpha/beta hydrolase fold-3 domain-containing protein)
- D1022.3 (Dienelactone hydrolase domain-containing protein)
- dlhd-1 (Dienelactone hydrolase domain-containing protein)

Identifier: GO:0016787
Parent terms: is a catalytic activity
Child terms with annotated genes: peptidase activity (406); hydrolase activity, acting on ester bonds (541); hydrolase activity, acting on glycosyl bonds (81); hydrolase activity, acting on ether bonds (7); hydrolase activity, acting on carbon-nitrogen (but not peptide) bonds (71); hydrolase activity, acting on acid anhydrides (425); hydrolase activity, acting on carbon-carbon bonds (3); hydrolase activity, acting on phosphorus-nitrogen bonds (1); serine hydrolase activity (64); protein-phosphatidylethanolamide deconjugating activity (2); hydrolase activity, acting on carbon-sulfur bonds (1); palmitoyl hydrolase activity (8)
